microRNA set: podosome ring (GO:0061826)
Species: Mus musculus
Database: miEAA, GO Annotations indirect mature

microRNAs (4):
mmu-miR-34a-5p, mmu-miR-541-5p, mmu-miR-34b-5p, mmu-miR-34c-5p
